Organism: Homo sapiens
Source: miEAA, miRPathDB GO Biological process mature

microRNAs (5):
hsa-miR-3201, hsa-miR-199a-5p, hsa-miR-429, hsa-miR-200c-3p, hsa-miR-4791

microRNA set: negative regulation of potassium ion transmembrane transport
